Organism: Homo sapiens
Source: Enrichr library CellMarker 2024
Set type: marker genes of a cell type
Resource: http://bio-bigdata.hrbmu.edu.cn/CellMarker/

Genes (10):
PTPRC, CD81, EBF1, ITGAE, PAX5, FCRL4, CD9, CR2, TNFRSF13C, NOTCH2

Gene list: Marginal Zone B Cell Undefined Human
